# Reperfusion injury

Organism: Homo sapiens
Source: miEAA, MNDR precursor

microRNAs (414):
hsa-let-7b hsa-let-7c hsa-let-7d hsa-let-7g hsa-let-7i hsa-mir-100 hsa-mir-106a hsa-mir-106b hsa-mir-107 hsa-mir-10a hsa-mir-10b hsa-mir-1179 hsa-mir-1180 hsa-mir-1181 hsa-mir-1183 hsa-mir-1202 hsa-mir-1207 hsa-mir-122 hsa-mir-1224 hsa-mir-1227 hsa-mir-1228 hsa-mir-1229 hsa-mir-1231 hsa-mir-1234 hsa-mir-1236
hsa-mir-1245a hsa-mir-1245b hsa-mir-1246 hsa-mir-1247 hsa-mir-1249 hsa-mir-1256 hsa-mir-1258 hsa-mir-125a hsa-mir-126 hsa-mir-1260a hsa-mir-1266 hsa-mir-127 hsa-mir-1271 hsa-mir-1273c hsa-mir-1275 hsa-mir-1286 hsa-mir-1287 hsa-mir-1290 hsa-mir-1293 hsa-mir-1296 hsa-mir-1297 hsa-mir-1299 hsa-mir-1301 hsa-mir-1303 hsa-mir-1305
hsa-mir-130a hsa-mir-130b hsa-mir-132 hsa-mir-1322 hsa-mir-1323 hsa-mir-134 hsa-mir-135b hsa-mir-136 hsa-mir-137 hsa-mir-139 hsa-mir-140 hsa-mir-141 hsa-mir-142 hsa-mir-143 hsa-mir-144 hsa-mir-1469 hsa-mir-146a hsa-mir-146b hsa-mir-1471 hsa-mir-147a hsa-mir-147b hsa-mir-148a hsa-mir-148b hsa-mir-149 hsa-mir-150
hsa-mir-151a hsa-mir-151b hsa-mir-152 hsa-mir-154 hsa-mir-155 hsa-mir-15a hsa-mir-15b hsa-mir-16-1 hsa-mir-17 hsa-mir-181c hsa-mir-181d hsa-mir-182 hsa-mir-1827 hsa-mir-183 hsa-mir-184 hsa-mir-185 hsa-mir-186 hsa-mir-187 hsa-mir-188 hsa-mir-18a hsa-mir-18b hsa-mir-1909 hsa-mir-190a hsa-mir-190b hsa-mir-191
hsa-mir-1915 hsa-mir-192 hsa-mir-193a hsa-mir-193b hsa-mir-194-1 hsa-mir-194-2 hsa-mir-195 hsa-mir-196b hsa-mir-197 hsa-mir-198 hsa-mir-199a-1 hsa-mir-199a-2 hsa-mir-199b hsa-mir-19a hsa-mir-200a hsa-mir-200b hsa-mir-200c hsa-mir-202 hsa-mir-204 hsa-mir-205 hsa-mir-206 hsa-mir-208a hsa-mir-208b hsa-mir-20a hsa-mir-20b
hsa-mir-21 hsa-mir-210 hsa-mir-211 hsa-mir-2110 hsa-mir-212 hsa-mir-214 hsa-mir-215 hsa-mir-216a hsa-mir-216b hsa-mir-217 hsa-mir-22 hsa-mir-221 hsa-mir-222 hsa-mir-223 hsa-mir-224 hsa-mir-2355 hsa-mir-23a hsa-mir-23b hsa-mir-25 hsa-mir-26b hsa-mir-27b hsa-mir-28 hsa-mir-2861 hsa-mir-296 hsa-mir-297
hsa-mir-298 hsa-mir-299 hsa-mir-29a hsa-mir-29c hsa-mir-300 hsa-mir-301a hsa-mir-301b hsa-mir-302a hsa-mir-302b hsa-mir-302c hsa-mir-302d hsa-mir-302e hsa-mir-302f hsa-mir-30a hsa-mir-30b hsa-mir-30d hsa-mir-30e hsa-mir-31 hsa-mir-3148 hsa-mir-3151 hsa-mir-3163 hsa-mir-3186 hsa-mir-3196 hsa-mir-32 hsa-mir-320a
hsa-mir-320e hsa-mir-323a hsa-mir-323b hsa-mir-324 hsa-mir-325 hsa-mir-326 hsa-mir-328 hsa-mir-330 hsa-mir-331 hsa-mir-335 hsa-mir-337 hsa-mir-338 hsa-mir-339 hsa-mir-33a hsa-mir-33b hsa-mir-340 hsa-mir-342 hsa-mir-345 hsa-mir-346 hsa-mir-34a hsa-mir-34b hsa-mir-34c hsa-mir-361 hsa-mir-362 hsa-mir-363
hsa-mir-365a hsa-mir-365b hsa-mir-367 hsa-mir-369 hsa-mir-370 hsa-mir-371a hsa-mir-372 hsa-mir-373 hsa-mir-374a hsa-mir-374b hsa-mir-376b hsa-mir-376c hsa-mir-377 hsa-mir-378a hsa-mir-378b hsa-mir-378c hsa-mir-378e hsa-mir-378f hsa-mir-378g hsa-mir-378h hsa-mir-378i hsa-mir-379 hsa-mir-381 hsa-mir-382 hsa-mir-383
hsa-mir-384 hsa-mir-3940 hsa-mir-409 hsa-mir-410 hsa-mir-411 hsa-mir-421 hsa-mir-422a hsa-mir-423 hsa-mir-424 hsa-mir-425 hsa-mir-4257 hsa-mir-429 hsa-mir-4306 hsa-mir-431 hsa-mir-432 hsa-mir-433 hsa-mir-448 hsa-mir-449a hsa-mir-449b hsa-mir-449c hsa-mir-450b hsa-mir-451a hsa-mir-451b hsa-mir-452 hsa-mir-454
hsa-mir-455 hsa-mir-483 hsa-mir-484 hsa-mir-485 hsa-mir-487a hsa-mir-487b hsa-mir-488 hsa-mir-489 hsa-mir-490 hsa-mir-491 hsa-mir-492 hsa-mir-493 hsa-mir-494 hsa-mir-495 hsa-mir-497 hsa-mir-498 hsa-mir-499a hsa-mir-499b hsa-mir-500a hsa-mir-500b hsa-mir-501 hsa-mir-502 hsa-mir-503 hsa-mir-504 hsa-mir-505
hsa-mir-506 hsa-mir-507 hsa-mir-508 hsa-mir-510 hsa-mir-511 hsa-mir-513b hsa-mir-513c hsa-mir-517a hsa-mir-517c hsa-mir-518b hsa-mir-518c hsa-mir-518e hsa-mir-518f hsa-mir-519b hsa-mir-519c hsa-mir-519d hsa-mir-519e hsa-mir-520a hsa-mir-520b hsa-mir-520c hsa-mir-520d hsa-mir-520e hsa-mir-520f hsa-mir-520g hsa-mir-520h
hsa-mir-522 hsa-mir-523 hsa-mir-524 hsa-mir-525 hsa-mir-526b hsa-mir-527 hsa-mir-532 hsa-mir-539 hsa-mir-542 hsa-mir-544a hsa-mir-544b hsa-mir-545 hsa-mir-548b hsa-mir-548c hsa-mir-551a hsa-mir-552 hsa-mir-557 hsa-mir-561 hsa-mir-564 hsa-mir-567 hsa-mir-569 hsa-mir-570 hsa-mir-571 hsa-mir-572 hsa-mir-574
hsa-mir-575 hsa-mir-577 hsa-mir-582 hsa-mir-583 hsa-mir-584 hsa-mir-589 hsa-mir-590 hsa-mir-591 hsa-mir-592 hsa-mir-593 hsa-mir-595 hsa-mir-596 hsa-mir-598 hsa-mir-599 hsa-mir-600 hsa-mir-601 hsa-mir-602 hsa-mir-603 hsa-mir-605 hsa-mir-608 hsa-mir-610 hsa-mir-611 hsa-mir-612 hsa-mir-614 hsa-mir-615
hsa-mir-616 hsa-mir-617 hsa-mir-619 hsa-mir-621 hsa-mir-622 hsa-mir-624 hsa-mir-625 hsa-mir-627 hsa-mir-628 hsa-mir-629 hsa-mir-630 hsa-mir-632 hsa-mir-633 hsa-mir-635 hsa-mir-636 hsa-mir-637 hsa-mir-638 hsa-mir-640 hsa-mir-641 hsa-mir-642a hsa-mir-642b hsa-mir-646 hsa-mir-647 hsa-mir-648 hsa-mir-650
hsa-mir-652 hsa-mir-654 hsa-mir-655 hsa-mir-657 hsa-mir-658 hsa-mir-659 hsa-mir-660 hsa-mir-661 hsa-mir-662 hsa-mir-663a hsa-mir-663b hsa-mir-668 hsa-mir-671 hsa-mir-675 hsa-mir-708 hsa-mir-711 hsa-mir-718 hsa-mir-744 hsa-mir-758 hsa-mir-760 hsa-mir-765 hsa-mir-766 hsa-mir-767 hsa-mir-769 hsa-mir-873
hsa-mir-885 hsa-mir-922 hsa-mir-92b hsa-mir-93 hsa-mir-933 hsa-mir-935 hsa-mir-938 hsa-mir-942 hsa-mir-944 hsa-mir-95 hsa-mir-96 hsa-mir-98 hsa-mir-99a hsa-mir-99b
